Organism: Homo sapiens
Source: Gene Ontology annotations
Aspect: molecular function
Evidence codes: IPI physical interaction

Genes annotated directly (1):
- IFNL1 (interferon lambda 1): enables, IPI with IFNLR1 PMID:12469119

GO term: interleukin-28 receptor binding
Binding to an interleukin-28 receptor.
Identifier: GO:0032003
Parent terms: is a cytokine receptor binding
